Disease: lens disease
Species: Homo sapiens
Database: Alliance of Genome Resources disease annotations
Description: An eye disease that affects the lens of the eye, which is the transparent disc that focuses light to the photosensors in the back of the eye.
Identifier: DOID:110
Synonyms: lens diseases
Parent terms: is a eye disease
Child terms with annotated genes: lens subluxation (4); cataract (148); Aphakia (1)
Evidence codes: IAGP association of genotype and phenotype; IEA electronic annotation

Associated genes (2):
- ADAMTSL4 (ADAMTS like 4): implicated via orthology, IEA based on Adamtsl4 (Mmu)
- FOXE3 (forkhead box E3): implicated, IAGP PMID:16826526

Further genes annotated to more specific terms (150):
CCS, GSR, ARL2, GCLC, GALK1, FDFT1, CTH, GCNT2, ERCC1, ERCC2, BRCA2, HSPB1, MED27, PANK4, NFE2L2, SIRT1, COL11A1, GJA8, CRYBA2, SOD1, TDRD7, XRCC1, GSTT1, FYCO1, DNMBP,
DKC1, ANXA1, SIPA1L3, CCL11, SLC33A1, ADAM10, PITX3, XDH, GLS, PIK3C2A, HSPA1B, ASPH, CRIM1, LSS, FAS, SLC45A2, INTS1, TIAM2, TIMM29, EPHA2, VIM, ALDH18A1, ATM, RBM24, LIM2,
LEMD3, PAX6, CDKN1B, CRYBB2, B2M, NHS, RAB3GAP1, TKFC, MIR184, XYLT2, SUPT7L, BFSP1, MAP2K1, JAM3, HSF4, GJA3, HSPG2, FTL, PGRMC1, CRYBA1, HSPB8, NAT2, TRPM3, ABHD12, BCOR,
CRYBB1, INPP5K, CRYGB, TBC1D20, DNASE2B, LEMD2, FGF2, FBN1, P3H2, HSPB2, IPO13, PIKFYVE, GALT, BFSP2, GSTP1, WFS1, SLC2A3, MT2A, OPA3, CRYBA4, GPX1, G6PD, CASP9, AGK, CRYGS,
MMP3, SLC9A1, FAR1, CCL13, CRYAB, SLC25A4, SLC25A31, HYCC2, GEMIN4, AKR1B1, HYCC1, GSTM1, CLPB, WRN, CRYBB3, FTO, SRD5A3, CASP3, CRYGD, CCK, CAT, IL18, CHMP4B, NR3C1, RAB18,
CRYGA, SORD, VPS13B, SIL1, SLC2A14, SLC25A6, MIP, TIAM1, MTHFR, HSPB6, EPG5, OGG1, ITM2B, SLC16A12, UNC45B, CRYAA, GFER, NOP10, PON1, CRYGC, SLC25A5, MAF, RAB3GAP2, PSMC3, CTDP1
